Organism: Caenorhabditis elegans
Source: Alliance of Genome Resources disease annotations
Evidence codes: IEA electronic annotation

Associated genes (1):
- dolk-1 (dolichol kinase): implicated via orthology, IEA based on DOLK (Hsa)

Disease: congenital disorder of glycosylation Im
A congenital disorder of glycosylation I that is characterized by muscular hypotonia and ichthyosis and has material basis in homozygous mutation in the DOLK gene, which encodes the enzyme responsible for the final step of the de novo biosynthesis of dolichol phosphate, on chromosome 9q34.
Identifier: DOID:0080565
Synonyms: CDG1m; CDG Im; CDGIm; congenital disorder of glycosylation 1m; Congenital Disorder of Glycosylation Type 1M; congenital disorder of glycosylation, type Im
Parent terms: is a congenital disorder of glycosylation type I; is a autosomal recessive disease
